Organism: Drosophila melanogaster
Source: Alliance of Genome Resources curated wild-type expression

Genes expressed here (15):
- cas (castor): (embryonic stage 11, immunohistochemistry) PMID:11071757; (embryonic stage, transcript expression) PMID:1339340
- Dbx (Dbx): (larval stage, immunohistochemistry) PMID:26975248; (embryonic stage, immunohistochemistry) PMID:26975248
- en (engrailed): (embryonic stage 10, immunohistochemistry) PMID:1295739; (embryonic stage, immunohistochemistry) PMID:26975248; 4 more
- eve (even skipped): (larval stage, immunohistochemistry) PMID:26975248
- HGTX (HGTX): (embryonic stage, immunohistochemistry) PMID:26975248; (larval stage, immunohistochemistry) PMID:26975248
- ind (intermediate neuroblasts defective): (embryonic stage 9, northern) PMID:9832510
- jumu (jumeau): (embryonic stage 10, immunohistochemistry) PMID:10887088
- klu (klumpfuss): (embryonic stage 11, immunohistochemistry) PMID:9192868
- mid (midline): (embryonic stage 10, immunohistochemistry) PMID:19088087
- NetA (Netrin-A): (embryonic stage 11, RNA in situ) PMID:20223758
- NetB (Netrin-B): (embryonic stage 11, RNA in situ) PMID:20223758
- svp (seven up): (embryonic stage 10, in situ reporter) PMID:1295739; (embryonic stage 11, in situ reporter) PMID:1295739; 2 more
- unc-4 (unc-4): (embryonic stage, immunohistochemistry) PMID:26975248
- unpg (unplugged): (embryonic stage, in situ reporter) PMID:26975248; (larval stage, in situ reporter) PMID:26975248; 1 more
- vnd (ventral nervous system defective): (embryonic stage 11, RNA in situ) PMID:9832512

Structure: neuroblast NB7-2
Neuroblast that delaminates at S2 in the intermediate column and generates around 12 primary interneurons (Schmid et al., 1999). In the embryo, one of these cells can be found in each hemisegment from S1-A9 (Birkholz et al., 2013; Urbach et al., 2016). In the larva, it resumes proliferation in segments S3-T3, but its secondary lineage is dramatically reduced in T3 (Lacin and Truman, 2016). The neurons that develop from this neuroblast after larval hatching form postembryonic lineage 11 (Lacin and Truman, 2016).
Identifier: FBbt:00001392
Synonyms: lineage 11 neuroblast; lineage NB7-2 neuroblast; NB 11; neuroblast 11; neuroblast NB7-2
Parent terms: is a stage 2 neuroblast; is a segmentally-repeated neuroblast
